POU3F2-20337985-501MEL-HUMAN
Homo sapiens, Harmonizome dataset ChEA Transcription Factor Binding Site Profiles

Study: PMID:20337985
Set type: transcription factor binding site profile
Association: gene-transcription factor binding site profile associations from low-throughput or high-throughput transcription factor functional studies
Measurement: association by data aggregation

Genes (1562):
DLC1, ANXA5, UCK2, H2AC25, STXBP3, CABCOCO1, POU6F1, EMCN, POU1F1, ANGPT1, DBX2, GRM1, SERTAD4, BLZF1, TTBK2, OR4E2, RAB3IP, ZNF714, ZNF599, TMEM67, UBXN4, UBE2E3, ASPH, FUT9, NGEF,
OR6K2, PDE10A, KTN1, METTL15, CRLS1, RPE, CLEC4E, ZNF337, MIR99AHG, LRRN3, FBXO8, GNG2, BORA, TBX4, OMD, OR8H3, CYB5R4, OR56B4, NR3C1, SLC26A7, COMMD10, DMD, CLDN8, DYNC1LI1, PPP4R3A,
TM4SF18, RNF180, SAMD7, PCDHA3, CPA3, DNAJC25, RAD23B, OR6K6, OR9K2, OR4K5, EFCAB3, SIAH1, CBLL1, RNLS, COL5A2, DUS4L, TRIM41, MAP4, ADNP, DIRC1, TMF1, MAPK8, CCDC181, KLF5, TMEM38B,
KCNH7, KLHL2, MEF2C, HECTD2, PCED1B, RGS6, OTOGL, KCTD8, DNAJC1, FPGT, NT5C3A, PSMA2, SPP1, NMBR, ZNF438, CELF2, ABRAXAS2, SOCS4, NAV3, SPINK6, DTNA, OR10G7, MBNL1, IL5, HEATR5B,
WARS2, CEP85L, KIF2A, SYCP1, NAA16, RHAG, FOXJ2, ARRDC3, DLAT, OR5M9, MBTD1, CREM, ROBO1, OR5T2, GGNBP2, SLITRK6, SGO2, CRISP3, MAB21L2, ANKRD50, ITGB1, HTN1, PDE4DIP, NALCN, IL7R,
DGKE, NKIRAS1, BTBD9, BHLHE22, GPRC5D, SPDYA, MGAT4A, TFAM, PDHA2, CRIPT, KLRF1, ZZZ3, SLC26A3, LONRF2, HMGN2P46, RFPL4B, THBS4, GPR37, SLC60A2, OR5D18, CSPP1, WNT8B, SLAIN1, PTPRO, MIR15B,
MET, TRPA1, PTPN21, CAND1, MTHFD2L, IMPG1, MMP13, TAS2R50, STYX, VCPIP1, RABGAP1L, GABRA1, OR51F2, UTRN, NUDT3, MUCL1, UBE2Q2, EVI2B, IRS2, FABP7, CTBS, MC4R, PRKAR1A, EBF3, PLAC4,
ARIH1, CCDC102B, CNTN5, CNTN1, HTN3, PHF3, KCNQ5, LUZP2, SLC10A4, ALDH8A1, MYF5, NARS1, KLRC1, PEX2, AKAP9, FAM124A, TMEM65, FGD4, TAC1, H2BC12, LCP1, TMEFF1, SON, ATOH7, HOXD8,
CCDC82, EDNRB, SAV1, PGK2, ABCA9, KRT20, B3GAT2, SNX10, ATP2B1, TAS2R9, KLRC4, ANXA1, KLRG1, PLEKHA8P1, CSMD3, SPCS3, CFHR3, TXN, OR5J2, CTTNBP2, CEP44, GRID2, IFNA8, TPH2, KCTD9,
EIF4G3, REL, SLC25A36, GSK3B, ZEB2, NOVA1, CASP5, SMARCE1, F11, TUT4, ANXA10, ZNRF2, OR6C6, KRTAP19-7, OR2K2, MIR1-2, HSPA14, POSTN, ADGRB3, PUS7L, FAM217B, FOXP1, OR5AC2, ZKSCAN8, OR8A1,
TESPA1, KCNB2, CDK6, DNAH7, PTGER3, ZMAT3, FNBP1L, DIAPH3, SLTM, TFEC, F13B, PRMT6, GABRA6, PCDHGA10, SLC7A1, SNTG1, NCOA1, CDKN2C, MEOX2, KIAA1958, FKBP5, XKR3, TNFSF11, UBR3, AGXT2,
PPARG, LMAN1, ASIC5, SMARCAD1, IL9, R3HDM1, FGL1, SPAM1, PLAG1, OR10H4, REG3A, CD84, PDE1A, CCDC89, KLF12, OR13F1, NTS, MAD2L1, RSBN1, FASTKD1, OR11H4, OR5I1, EYS, CEP170, PCDHB3,
KCNMB4, MATN3, OR5V1, PERP, FHL2, PF4, PRKD3, TRAM1L1, SCGN, REEP3, EPHB6, SPRR2D, CNOT2, PPP1R14C, KLHL32, TPR, GNRHR, MEP1B, MIR17, OR8U1, SPTA1, ELP4, TSPYL5, FNDC3A, IMPG2,
PIEZO2, GPR75, SYT4, SACK1B, CSNK1G3, C2orf66, ZNF106, ITK, SLC13A1, PPP3R1, COLEC10, QTMAN, CHEK1, ANGPTL1, ATP2A2, MLIP, RGS5, HS2ST1, BMPR1B, EEF1E1, CRYGB, SELE, ATP13A4, KCNJ3, NRP1,
POTEA, GYS2, SLITRK5, IARS2, ETAA1, DNM3, DCAF4L2, ADAMTSL1, AP3B1, DAPK1, RB1, TAAR8, OR10Q1, JAKMIP2, TMX4, PALS1, SYNE1, ING3, CAB39L, OPA1, PRDM10, POLG2, TMTC3, CCDC81, ZC3H11D,
USP10, GNRH1, HOMER1, NPAS2, KITLG, KLHL1, GPC5, DYNAP, SOX6, LMBRD2, EPB41L4A, OR8G1, DNER, VPS54, CNTNAP2, PCDHA12, TAS2R16, IPO11, BTG4, OR13C8, IBSP, GTF2B, MACROH2A2, FKBP7, C7orf25,
OR2L13, RGS12, PRKAA2, CBLB, AMY2B, FGB, TAS2R10, FGF20, STAP1, DAB2IP, ZNF397, CAST, TFAP2B, ATP13A3, KRT28, ECM2, RNF32, FERD3L, MTUS2, AMPH, ELAVL4, OR1C1, NOX3, LNPK, CCDC112,
RXYLT1, PCM1, UTP15, PCDH10, RFX3, SYNE2, CADM2, OR8K3, ROS1, LYST, SEMA3D, EXOC6, SPRR2F, GLRA3, HERC5, PROKR2, EPGN, CLCA3P, MAP2K5, MIR7-1, GRM8, GALNT1, RNF24, S100B, RAD54B,
ATF7IP, BMP5, BTBD3, NIPSNAP3A, SLC35G2, COX18, ADH4, SLC4A4, VNN2, SPAG6, LSAMP, SPICE1, ANTXR2, MYO6, CASQ2, SLC17A8, GABRB1, OR8H2, OCLM, COIL, GNAL, PEX1, C6orf120, L3MBTL4, GOLIM4,
AADACL2, ADAM9, PLAAT1, TEX12, DRC8, OR5AS1, MTCL1, SRSF12, SULF1, SLC25A27, KIF23, OR13G1, TMPRSS11F, INTS2, MIER1, TRHR, MYL1, FSTL5, XRN1, TAAR2, SERPINI2, PRKACB, TMOD3, ATF2, TOR1AIP2,
PDGFD, OR2T33, ERCC6L2, EREG, OR14C36, PCNX4, HEY2, SYNJ1, CHRM2, RIMS2, PPP3CC, IER3IP1, SEPSECS, H4C12, GABRG1, OR4K14, SST, MYCT1, PEG10, MAP4K5, PGAP4, LAMP5, BATF, TMED3, COA1,
IRX1, PLD5, OR8J1, ANKEF1, AKT3, ATP11B, KRT33A, MCPH1, HBS1L, DENND1B, IL18R1, EYA1, IKZF3, EEF1AKMT1, FGFR1OP2, NFIB, MBIP, RAD17, KIN, TMED5, GPSM3, ABCA6, MAPK10, ZRANB1, RAB14,
SEM1, SLC7A2, CPO, SACS, COG5, PELO, DNAJC12, LIN28B, ZNF592, ATG4C, FBXL20, EIF4G2, MCTP1, IRAK1BP1, ADAMDEC1, BZW2, POT1, EPYC, TMEM156, SH3GL2, CCDC50, SUCNR1, SGCB, CCDC172, DPM1,
SLIT2, KRTAP19-2, OR6N1, B4GALT6, TSHB, ABCD2, UBE2K, TEX55, NEBL, ST6GAL2, TSGA10, GPATCH2, LIAS, ST8SIA4, FAP, AIMP1, ZBTB1, CSN2, CACNB2, OR5K2, KRT24, TSG101, KCNJ2, CTNNB1, SMAD2,
GCLM, CTSG, LAMTOR3, PHYHIPL, GFM1, ARHGAP32, FRMD6, XPC, OPRM1, SLC35B3, GBP7, CRKL, MACC1, TAS2R7, PKIA, HTR2B, ABCB1, CFHR5, NEUROD6, IL6ST, P4HA1, PIK3C2G, RTN4, HSFY2, SLC39A9,
SULT1B1, MSMO1, H3C4, CATSPERE, ENPP2, IL6, CSDE1, KRT10, BAZ1A, STK31, GJB7, RAP2B, UNC5D, LEPR, CARD6, LUM, OR4C15, FABP2, CCNE2, LHCGR, PJA2, TMEM252, NCAPG, MIR561, BMPER,
TAAR9, JCHAIN, ASB5, JRKL, PLA2G4A, MNDA, MSANTD3, SLC1A3, MTERF1, CDH12, CPEB4, SMC4, EVA1A, SSH2, PDZRN4, AREL1, CADPS2, MAP2, COL19A1, AMELY, PTN, VCAN, OR14A16, BBS7, PTPRR,
MCTP2, NRG4, SOD2, NAALADL2, DIXDC1, BICD1, COMMD2, OR10J3, UTS2, CCDC91, HTR4, UBTD2, HNRNPA2B1, OR5H2, PCMTD1, XXYLT1, OR2T8, OPN5, MIB1, PLCL1, UGT2A1, TRAPPC10, SNORA13, ELF2, GANC,
WASF1, AGR2, KLHL5, NIPAL1, ITGA8, ATP6V1A, OR52A1, RORB, RNF146, ETV1, HMGA2, NDST3, RGS2, POU2F1, CAMK2D, PIGK, CKS2, CD47, GJA10, KLHL24, TAF15, MND1, C7, VPS29, OR4L1,
MECOM, RAB28, MNAT1, ZHX1, ZNF615, RFX6, ACVR1C, MAT2B, HBB, MTUS1, KLHL41, RAP2A, USP8, INTU, DCN, RNF38, POPDC1, TRPM8, ZC3H6, SCHIP1, SOWAHC, CEP76, HAO1, LUC7L2, ITGB3BP,
LSM6, RRH, RNASE9, AFTPH, AASDH, OR52N2, TMEM182, MLLT3, PMCH, ARL15, CPB1, KBTBD8, AFG1L, SP4, FTMT, CDC42BPA, RGS13, LIN7A, DENND4C, RASAL2, EML1, PROK1, FAM13C, RXFP2, ALG14,
EML5, OR4C11, TCP11L2, TRIM2, NCAPG2, SLC30A8, PSMC6, MMP26, GPR65, ERI2, RTKN2, FN1, CSN1S1, WDFY3, INSL6, PRPF39, DAB2, KLF14, OR10R2, ARK2N, ZNF804A, ARHGAP11A, TRPS1, CALCRL, ZNF281,
PARPBP, TMEM237, IFNA2, PLRG1, TMPO, BEND6, GPR63, MTREX, PPP1CB, PARD3B, RIPPLY2, WASL, IL2, DAOA, CHD2, TMEFF2, RALA, NR4A2, ECT2, DNAJC24, CXADR, NFYB, KLF9, TRPC6, CCP110,
HIPK1, ALS2, SI, HORMAD1, RLN1, C5orf22, GPR12, PKD2, OR51S1, OR10X1, LMOD3, DEFA5, TAOK3, ALCAM, LRP1B, GAPT, ARHGAP24, OR8B12, DTWD2, EPHA7, IGSF11, IGF2BP3, MTX2, PHLPP2, LAMA2,
MANBA, TRAT1, MINDY3, LECT2, CIMAP3, TDP2, RERG, HMGB2, RGL1, DNAH9, TLE1, LCE1A, DNAJC13, SRY, SLC38A6, ALDH1A2, GRIN3A, OR2B3, ORC4, STXBP5L, HIVEP2, OGFOD1, EXOSC8, UFM1, WNT16,
ARID2, UBE2U, GCG, ELAVL2, TRPC7, PDC, ADAM2, PKIB, SOX5, DCUN1D5, SLC7A11, GPR15, IRAK4, INTS13, DHX32, PSKH2, MPPED2, LALBA, PSMG1, SKIC8, GMNN, MPLKIP, NEK10, SERPINB2, SLCO6A1,
CLDN18, ARB2A, YBX3, NEUROD4, OR52A4P, QRSL1, ZNF639, ZFYVE9, SLITRK3, CDKN2A, ZNF365, P2RY14, DIP2C, MTPN, DHX57, TBC1D23, ITSN2, COBLL1, GOLT1B, ZDHHC6, IL15, PLAC8, NHLRC2, ASPN, ANKRD13C,
CCNB2, CLEC2B, COL11A1, AFM, PDLIM3, ANKRD49, TAPT1, TOM1, PHC1, MATCAP2, INPP1, ESM1, AHR, ADGRG7, FAT4, OR5D14, PHTF2, OXCT1, OR4K17, ADAMTS20, PIM1, NDUFAF5, FABP4, OR2W1, CH25H,
OMG, KCNC2, TASOR, OCLN, NMU, TMPRSS11B, TNFRSF19, H4C11, UBE2D3, GPM6A, PACRG, EPHA3, RNF19A, MEF2A, ZFHX4, BCHE, PARM1, PGLS, HFE, RARB, CCNG1, ADGRL2, DCPH1, NEO1, SPO11,
SNRK, SMC6, PFN2, ABCA10, SPOCK3, OR2W3, CDK8, OR4K1, RHOBTB3, FANCL, IFT57, PPP3R2, EAF2, PIK3C2A, MAN1A1, CDH8, PLCB4, OR6C70, SEC61A1, TMEM140, PAPPA, HESX1, GULP1, GAR1, CA1,
COQ3, H2BC4, TAB2, ANLN, PNMA2, MAS1L, CCDC14, ZBTB41, HNMT, CCNA2, SGCG, KLHL31, FANCI, ANKRD13C-DT, DARS2, GIN1, OR52A5, LXN, EVI2A, TBL1Y, OR6M1, ERAP2, KCND2, GOLGB1, NMD3,
HRH4, PRDM2, TRAFD1, OR52N4, MICAL2, INSM2, WDR64, THAP1, DOCK8-AS1, IFRD1, BMI1, PDCD6IP, IL7, OLFM3, GFRAL, LIPJ, CLDN16, ZPLD1, PURG, USP45, MRPS18C, RAB11FIP2, AFP, OR2F2, GFI1,
LOC440742, GABRA2, ARHGAP29, TFB1M, PLAA, ZNF79, MMRN1, MAF, CAMSAP2, BCO2, STXBP5, OR5K4, KCNV2, CC2D2B, SPATA7, UBA3, NEK7, VPS37A, ITPRID1, B3GALNT2, NRG1, ESR2, OLIG3, BRINP3, CARTPT,
SEC24D, ZNF451, POU4F2, SLCO1B3, SAMD4A, PIK3C3, P2RY12, RFESD, GSTCD, ODAM, C18orf54, TET2, UFL1, KLB, PTPRC, MTTP, ATM, PTPN22, COMMD3, UBE3A, HIF1A, GUCY1B1, BACE2, OR51E2, OPRPN,
STX16, ADH1C, NLGN1, OR8J3, OR4C16, NEXN, FOXA1, EMC7, PREX2, CACNA2D1, ANO4, MS4A7, VMO1, NPHP1, DCAF10, BBX, NUDT6, CCPG1, GDI2, PCDHB4, MYLK2, JAZF1, ADGRF1, RGS18, KLHL20,
MMP7, SERPINI1, LONRF1, CCDC88C, SLC6A15, TAAR6, LRRC49, ZNF488, GALNT13, SYT1, MMS22L, FBXL5, OR11H6, DIPK2A, ADAM22, SGCE, ARFIP1, NIPBL, MIR181A1, TMEM178A, OR8K5, PLEKHA1, CEP112, PCDHA11, CDH9,
OR52D1, MLF1, NR2E3, RPL31, SULT1C3, FGF7, HTR1A, MIR9-2, ATXN7L1, WAC, ZC3H15, DST, INTS14, KIAA0825, CEP57L1, STON2, CEP162, AMD1, CSRNP3, MME, A4GNT, ADH1B, ICA1, MRTFB, MAB21L1,
RNPC3, DNAJC3, MBNL2, DNAAF2, GALNT3, RNF6, OR4K2, SHROOM3, PPP1R1C, HELLS, YTHDF3, NXPH1, RICTOR, PSMA8, CA13, RANBP2, CD36, DPP10, PLN, LSM14A, ADAMTS1, SENP6, WBP11, ATP5PF, OR5T3,
RAB3C, PHIP, GSDME, WWC2, FHIP2A, RCBTB1, SRPK2, MED13L, TSC22D2, RPAP2, PPP2R1B, CEP290, EXOC5, KRT26, NUP54, TRDMT1, LRRC7, RNF43, KLHL28, PYHIN1, ANKS1B, RPRM, SREK1IP1, SOS2, SCN4A,
CBL, CHL1, TGFBR2, GYPC, PPP1R3A, CP, GNAS, ABHD3, CCNC, STMN2, KHDRBS2, KRTAP23-1, AKAP12, CRY1, SCG2, CNGB3, OR5B3, INVS, OCIAD1, PAG1, CCDC178, ANKRA2, STX19, CREB5, SLC17A3,
LRRTM4, TCIM, SLC16A7, UBE2E2, NDST4, TWIST1, LRRIQ1, GPR171, TTC39C, SUV39H2, CCDC66, DERA, BDP1, FOXP2, ALB, PRR16, SPOP, LCE2D, GAS2, MAPK8IP1, PALLD, TOX, EGLN1, FGF14, FARS2,
LMO4, BASP1, NECTIN3, AGL, MIPOL1, SMR3A, ADCY10, DNAH12, ABCA5, MGAT4C, OR9A2, CGGBP1, KLKB1, WDR49, STIM2, PLSCR2, FGG, DKK1, PON3, DPH3, COL10A1, PCDH15, HNF4G, LHX8, ARSB,
MOXD1, TRIM68, SLC35A1, SPTSSB, CLASP2, CFH, AKR1C3, IFNA21, PCSK2, ABLIM3, EGFLAM, CHORDC1, RELCH, PIK3CB, PTGS2, LPAR6, CYTIP, ITLN1, NADK2, PCDHB2, CCDC7, DYRK2, CA8, KCNV1, PPP1CC,
CLRN1, TFPI, DNAJB14, JKAMP, SPRY1, CORIN, KRTAP19-6, APPL1, MSTN, IFNA1, CRNKL1, ITGB8, APC, MITF, NRXN1, ATAD1, LURAP1L, SCN3A, OR10T2, OR13C3, SDCBP, OR14K1, LRRFIP2, COX17, OR8I2,
SLC4A10, PPA2, RUNDC3B, GPR22, TNNI3K, HBE1, ICA1L, FHL5, KLHL23, TNPO1, ADTRP, PITX2, ADRA1A, ZNF709, ETFRF1, NDUFAF4, UCP1, CCL23, ROCK1, EXTL2, ASXL2, DYNC1LI2, CDH10, OR10A7, FBXO30,
JAK2, ANGPTL3, MIR370, HNRNPDL, PTPN13, KIZ, ABCA3, CLVS2, HYCC2, GPSM2, BAAT, AGPAT4, RELN, COL3A1, CETN3, GPR18, KLRK1, FZD1, SLF1, CSNK1A1L, ZC2HC1A, SEMA3A, OSGEPL1, WASF3, MRPS30,
PTDSS1, HTR1F, DIS3, SRD5A2, KLRC3, TEKT5, CPB2, ATXN1, OR2B6, PCDH11Y, CER1, RGS1, KRTAP20-2, BET1, HDAC2, NPR3, PM20D2, ZNF678, FBXO28, NETO1, GRIA2, CXXC4, PUM3, OR1S2, CNTNAP5,
KCNN2, SETDB2, TYR, GRIK2, MYO3A, DCBLD2, ACSM6, FSHR, SLC30A9, DYNLT5, SP3, LGR4, TCF12, SULT6B1, OR6F1, CALB1, ADH1A, EMC2, OR5P2, OR8H1, CHST9, OR13C2, ARPP21, OR52E8, HDGFL1,
ACKR4, MPZL2, ADAM21, PIBF1, IFI27L2, OR10G4, DCP2, DCAF6, AHI1, BMX, AP1AR, CDKN2B, GATB, NBEA, DMTF1, OR14I1, GTPBP10, SOX2, CIBAR1, CFHR4, MACIR, OR2T10, GSKIP, NUMB, TMSB4Y,
HBP1, PLSCR4, CABS1, RNF217, DSG1, CLRN3, ABHD10, PTCD2, CHODL, PCSK1, PPARGC1A, TWF1, ING1, DLX5, OR4N5, CHD9, OFCC1, GMPS, PCDH9, DIP2A, BIRC3, RNF2, COL1A2, CD2AP, HBD,
TMEM17, VPS45, NNT, CEP15, MANEA, LIPF, DNAAF4, FBXW7, SNX14, G2E3, RUNX1T1, SREK1, GLIPR1L1, CISD2, H3C10, TMPRSS11D, PDP1, ENPP5, OGN, TRIM55, SAMSN1, ADAM10, TTC6, CSN3, KRR1,
MKX, AKIRIN2, IRX5, GOLGA1, TAS2R20, ADH6, INPP4B, AKAP7, HSPA2, SLC2A12, ELMO1, NUP153, DCDC1, KRIT1, IAPP, SNCA, STX7, CFAP36, SCG3, DYRK1A, MAP3K7CL, DNAJC10, STARD3NL, BANK1, PSMB2,
WNK1, CCDC34, REG1B, NPVF, SPART, CCNH, ZSWIM2, UGT8, TAF2, OR51Q1, SNX3, PCDHB10
